Category: Transmembrane protein: seven transmembrane receptor: srr
Species: Caenorhabditis elegans
Database: WormCat

Genes (7):
- srr-2 (Gustatory receptor)
- srr-1 (Serpentine Receptor, class R)
- srr-4 (Serpentine Receptor, class R)
- srr-3 (Gustatory receptor)
- srr-8 (Serpentine Receptor, class R)
- srr-9 (Gustatory receptor)
- srr-7 (Gustatory receptor)
